Organism: Mus musculus
Source: Enrichr library MGI Mammalian Phenotype 2017
Set type: genes associated with a phenotype

Genes (31):
- Acp2 (acid phosphatase 2, lysosomal)
- Arsa (arylsulfatase A)
- Atm (ataxia telangiectasia mutated)
- Bicd2 (BICD cargo adaptor 2)
- Ca8 (carbonic anhydrase 8)
- Casp3 (caspase 3)
- Ccnd2 (cyclin D2)
- Cdk5r1 (cyclin dependent kinase 5, regulatory subunit 1)
- Cdkn2c (cyclin dependent kinase inhibitor 2C)
- Cntn1 (contactin 1)
- Cntnap1 (contactin associated protein-like 1)
- Fbxo41 (F-box protein 41)
- Gas1 (growth arrest specific 1)
- Gm2a (GM2 ganglioside activator protein)
- Gnptab (N-acetylglucosamine-1-phosphate transferase, alpha and beta subunits)
- Gpr37l1 (G protein-coupled receptor 37-like 1)
- Grid2 (glutamate receptor, ionotropic, delta 2)
- Grin2c (glutamate receptor, ionotropic, NMDA2C (epsilon 3))
- Il1rapl1 (interleukin 1 receptor accessory protein-like 1)
- Kcnj6 (potassium inwardly-rectifying channel, subfamily J, member 6)
- Myh10 (myosin, heavy polypeptide 10, non-muscle)
- Nfia (nuclear factor I/A)
- Nr1d1 (nuclear receptor subfamily 1, group D, member 1)
- Plxna2 (plexin A2)
- Prnp (prion protein)
- Pura (purine rich element binding protein A)
- Rora (RAR-related orphan receptor alpha)
- Shank2 (SH3 and multiple ankyrin repeat domains 2)
- Slc9a1 (solute carrier family 9 (sodium/hydrogen exchanger), member 1)
- Sptbn2 (spectrin beta, non-erythrocytic 2)
- Unc5c (unc-5 netrin receptor C)

Gene set: MP:0000889 abnormal cerebellar molecular layer
